Organism: Homo sapiens
Source: miEAA, NPInter mature

microRNAs (4):
hsa-miR-548d-3p, hsa-miR-495-3p, hsa-miR-759, hsa-miR-497-3p

microRNA set: CNNM3
